negative regulation of cell cycle process
Xenopus laevis, Gene Ontology annotations

Any process that decreases the rate, frequency or extent of a cellular process that is involved in the progression of biochemical and morphological phases and events that occur in a cell during successive cell replication or nuclear replication events.

Identifier: GO:0010948
Parent terms: is a regulation of cell cycle process; is a negative regulation of cell cycle
Regulates: negatively regulates cell cycle process
Child terms with annotated genes: negative regulation of cytokinesis (3); negative regulation of meiotic nuclear division (5); negative regulation of mitotic nuclear division (14); negative regulation of centrosome cycle (2); negative regulation of chromosome segregation (13); negative regulation of cell cycle phase transition (71); negative regulation of centriole elongation (1)
Aspect: biological process
Evidence codes: IEA electronic annotation; ISS sequence or structural similarity

Genes annotated directly (3):
- fbxo43.L (F-box protein 43 L homeolog): acts upstream of or within, ISS
- fbxo5.L (F-box protein 5 L homeolog): acts upstream of or within, IEA
- fbxo5.S (F-box protein 5 S homeolog): acts upstream of or within, IEA

Further genes annotated to more specific terms (73):
- eif2ak4.L (eukaryotic translation initiation factor 2 alpha kinase 4 L homeolog)
- zw10.L (zw10 kinetochore protein L homeolog)
- nabp2.S (nucleic acid binding protein 2 S homeolog)
- nabp2.L (nucleic acid binding protein 2 L homeolog)
- babam1.L (BRISC and BRCA1 A complex member 1 L homeolog)
- tipin.S (timeless interacting protein S homeolog)
- mad2l1.S (mitotic arrest deficient 2 like 1 S homeolog)
- hormad1.S (HORMA domain containing 1 S homeolog)
- taok2.L (TAO kinase 2 L homeolog)
- donson.L (downstream neighbor of SON L homeolog)
- chmp4c.L (charged multivesicular body protein 4C L homeolog)
- apc.L (adenomatous polyposis coli L homeolog)
- zfp36l2.L (ZFP36 ring finger protein-like 2 L homeolog)
- zwilch.S (zwilch kinetochore protein S homeolog)
- ticrr.S (TOPBP1-interacting checkpoint and replication regulator S homeolog)
- cdkn2d.L (cyclin-dependent kinase inhibitor 2D L homeolog)
- aurkb.S (aurora kinase B S homeolog)
- atm.L (ATM serine/threonine kinase L homeolog)
- bub1b.L (BUB1B, mitotic checkpoint serine/threonine kinase L homeolog)
- mad1l1.L (mitotic arrest deficient 1 like 1 L homeolog)
- taok1.S (TAO kinase 1 S homeolog)
- tipin.L (timeless interacting protein L homeolog)
- fbxo31.S (F-box protein 31 S homeolog)
- prkdc.L (protein kinase, DNA-activated, catalytic subunit L homeolog)
- prmt5.S (protein arginine methyltransferase 5 S homeolog)
- bub1.L (BUB1 mitotic checkpoint serine/threonine kinase L homeolog)
- ttk.S (TTK protein kinase S homeolog)
- dna2.S (DNA replication helicase/nuclease 2 S homeolog)
- wee2.L (WEE2 oocyte meiosis inhibiting kinase L homeolog)
- prmt2.L (protein arginine methyltransferase 2 L homeolog)
- spdl1.S (spindle apparatus coiled-coil protein 1 S homeolog)
- tpr.S (translocated promoter region, nuclear basket protein S homeolog)
- znf207.S (zinc finger protein 207 S homeolog)
- ccnd1.L (cyclin D1 L homeolog)
- aurkb.L (aurora kinase B L homeolog)
- fbxo43.S (F-box protein 43 S homeolog)
- rad9a.L (RAD9 checkpoint clamp component A L homeolog)
- rhno1.S (RAD9-HUS1-RAD1 interacting nuclear orphan 1 S homeolog)
- atrip.L (ATR interacting protein L homeolog)
- taok3.L (TAO kinase 3 L homeolog)
- ticrr.L (TOPBP1-interacting checkpoint and replication regulator L homeolog)
- dtl.L (denticleless E3 ubiquitin protein ligase homolog L homeolog)
- clspn.S (claspin S homeolog)
- saxo6.L (stabilizer of axonemal microtubules 6 L homeolog)
- chek1.L (checkpoint kinase 1 L homeolog)
- rad9b.L (RAD9 checkpoint clamp component B L homeolog)
- rad17.L (RAD17 checkpoint clamp loader component L homeolog)
- cdkn2d.S (cyclin-dependent kinase inhibitor 2D S homeolog)
- poc5.L (POC5 centriolar protein L homeolog)
- fbxo31.L (F-box protein 31 L homeolog)
- hus1.L (HUS1 checkpoint clamp component L homeolog)
- cep63.L (centrosomal protein 63kDa L homeolog)
- rad1.L (RAD1 checkpoint DNA exonuclease L homeolog)
- topbp1.L (DNA topoisomerase II binding protein 1 L homeolog)
- spdl1.L (spindle apparatus coiled-coil protein 1 L homeolog)
- rpa2.S (replication protein A2 S homeolog)
- taok1.L (TAO kinase 1 L homeolog)
- ccnf.L (cyclin F L homeolog)
- abraxas1.S (abraxas 1, BRCA1 A complex subunit S homeolog)
- mad2l1.L (mitotic arrest deficient 2 like 1 L homeolog)
- zfp36l2.S (ZFP36 ring finger protein-like 2 S homeolog)
- babam2.L (BRISC and BRCA1 A complex member 2 L homeolog)
- plk1.S (polo like kinase 1 S homeolog)
- atrip.S (ATR interacting protein S homeolog)
- atr.L (ATR serine/threonine kinase L homeolog)
- chek1.S (checkpoint kinase 1 S homeolog)
- brcc3.L (BRCA1/BRCA2-containing complex subunit 3 L homeolog)
- nbn.L (nibrin L homeolog)
- dtl.S (denticleless E3 ubiquitin protein ligase homolog S homeolog)
- chfr.L (checkpoint with forkhead and ring finger domains, E3 ubiquitin protein ligase L homeolog)
- kntc1.L (kinetochore associated 1 L homeolog)
- pkmyt1.S (protein kinase, membrane associated tyrosine/threonine 1 S homeolog)
- rpa2.L (replication protein A2 L homeolog)
